# Hyperaldosteronism

Organism: Homo sapiens
Source: Enrichr library MAGMA Drugs and Diseases
Set type: genes mapped to variants associated with a trait
Resource: https://github.com/nybell/drugsets/tree/main/DATA/GENESETS

Genes (40):
NOS3, CACNA2D2, CACNA1A, SHBG, CACNB4, PPARG, THRB, CACNB2, CACNA2D1, CYP11B2, ACE, ADD1, CACNB1, CYP4A11, CYP1A1, PGR, CYP1B1, CACNB3, CYP1A2, ADRB2, CACNA1H, CACNA2D3, CACNA1B, NR3C1, ADRB1,
TNF, CACNA1D, NR3C2, NR1I2, CYP7B1, ADIPOQ, CACNA1S, AR, CACNG1, CACNA1C, ABCB1, CACNA1F, CACNA1G, CCN2, CACNA1I
